Organism: Homo sapiens
Source: Harmonizome dataset TargetScan Predicted Nonconserved microRNA Targets
Set type: microRNA
Association: target gene-microRNA associations predicted using nonconserved miRNA seed sequences
Measurement: association by computational motif search

Genes (524):
VWA5A, P2RY14, IDI2, MTRNR2L7, MTRNR2L3, DDOST, ZC2HC1C, EMX2, KIR2DL3, KIF11, AKAP19, ATP6V1G1, CILP, FAM216B, MAOB, GADD45A, CCAR2, ZSCAN32, BMPER, CRYGN, ZNF585A, C15orf61, RPGR, IFT70A, CAPRIN2,
KIR2DS5, KIR2DL5B, HHAT, MIS12, KIR2DS4, IGSF11, TCAF2, TUBA8, KIR2DS2, ESCO1, KIR3DL2, KIR3DL1, KBTBD13, FNDC5, TMEM107, TP53TG3, AURKA, UBE2NL, TNFRSF19, ZKSCAN4, DTNBP1, PPP6R3, CRACR2A, RRN3, R3HDML,
DNAJC18, CPA5, GAD2, TMEM138, COG4, USH2A, CACNA2D1, BHMT2, ADD3, DPH2, SPOCD1, TPM1, PAX3, MESD, TNKS2, FHL5, C20orf202, REN, PELI2, TP53TG3B, UBL4B, GOLGA6A, GOLGA6B, GOLGA6C, GOLGA6D,
PI4KA, CSNK1E, RELL1, TSHR, SYT7, RBPMS, LCN2, PRR3, YPEL1, KCNJ6, ZNF616, PPP6R1, ADORA3, MYNN, VEPH1, TKT, IL12RB2, NECAB3, ECT2, IL18, KRT6A, KRT6C, MTG2, SLC5A7, ANKRD35,
SHROOM2, KDM4C, ALAD, SERPINB9, SHISA4, PRSS35, MED22, ARHGAP42, CDO1, ERAL1, SEMA5B, PTPRF, WDFY2, NEU3, FZD1, DDX60L, NLGN2, ZKSCAN5, PAG1, EBF3, GOLGA8B, HMCN1, HLA-DPB1, CAPN14, ZNF135,
GOLGA8A, LRRC38, ANXA8L1, NFS1, VAMP4, TCEA2, ANXA8, USB1, LMAN1, HUS1, RAD52, CTSH, KRT6B, THBD, FOXA1, PTDSS2, ZFP91, GIPC1, RGS7BP, THAP8, CNDP2, ERMAP, ZNF175, SUPT3H, TESPA1,
MKI67, KRT37, MXRA7, MPL, ZNF629, TJP2, EHD2, NEU1, CLDN1, ORMDL3, CYP2F1, KIF1B, GORASP1, TFCP2L1, FBRSL1, INTS9, SFXN5, FOLR2, NOD1, SP110, MXRA8, CDC42EP2, CFAP410, GOLGA6L10, TOR1AIP2,
CHST14, ICAM3, DENND1C, SYT13, SF3A1, KCNK3, CALCRL, KCNS1, CCDC59, ZC3H6, PHAF1, MRPS10, TIGIT, LARGE1, PHOX2A, KRT38, SPTAN1, PTPN3, CEBPA, SLC13A4, VKORC1L1, CREB3L4, MCCC2, SIX1, RGMB,
HROB, ICOS, FXYD3, ZNF275, RASSF1, RASSF4, TMEM120A, SLC20A1, CTAGE1, ANKRD54, TMEM201, FNBP1, DEPDC5, FAXDC2, MYL2, ARHGAP40, SDR16C5, APBA2, XPC, SLAMF7, ARHGEF6, BNIPL, C16orf82, NADK, IRS2,
KRT86, IL12RB1, RIBC1, STK35, EDEM1, ADGRG3, LRRC55, RPH3AL, SLC26A9, LSM10, TAF1C, RHOF, SYP, ROCK1, ERGIC1, SHANK3, SLC22A13, SHANK1, YIPF6, ARHGEF11, HOXC10, CNTNAP2, FMO2, ENTR1, PDLIM2,
UBAC2, AGFG2, HMGA1, DGKD, ZMIZ1, FADS2, MBOAT1, PPP1R12A, LOXL3, BAIAP2, TMEM92, CD82, FAM170B, CIBAR2, CACNG2, PCYT2, SECTM1, MIER3, EXOC8, PLCB3, KRTAP5-9, SLC6A2, BTBD18, PRR15L, KLHL31,
SMG6, APLNR, TFAP2A, TOMM40L, NAMPT, THEM6, GJB4, PLEKHA8, SPEF1, ARIH2, FLII, SIGLEC1, PAQR8, PLEKHB1, NOL8, SNX20, YJU2, ZGPAT, GPX3, DLG4, G6PC1, PGRMC1, LOXL2, MRAS, FAM131C,
RRP1B, MYBPHL, ELAPOR1, RETREG2, MRPL41, BAHD1, SNED1, EPHB2, RCOR3, ZSCAN30, TBX3, C1QTNF6, LAMC2, E2F2, NTRK1, FOXE3, CASP7, TIPE3, ZNF70, TAB2, DCDC1, ANKRD23, SLC2A6, SELPLG, CADM3,
OAS1, LY6E, ATP6V0E2, NHLRC3, B3GNT2, CEND1, PTGER3, CLBA1, NRIP2, HPSE2, LRRN2, SREBF2, TIMP4, GALNT16, KMT5C, SPR, PLD1, CD84, EDC3, SP2, TRAIP, TMEM94, FAM86B2, WASF2, EPB41L4A,
FAM86B1, TTLL10, TNIP2, DACT2, MAP2K7, TMED10, TMPRSS11A, ZNF780A, SEPTIN7, ST8SIA1, PSMA2, BCO2, IMMT, CD300E, IL34, ZBTB24, CCNYL1, SSH2, AMACR, SRGAP3, RMP64, TDRKH, CENPB, NXT2, SCNN1A,
PLS3, SYNJ2BP-COX16, HECTD3, LATS2, DICER1, EFNA4, MUL1, TCF21, GET1, TRIM4, FA2H, CCDC34, TPD52L3, BCL7B, TMCO1, COX16, MICALL1, OPN1MW, SNX10, DCTN4, CFAP298, PAGR1, RNF26, RASAL1, CXCR6,
NRBP2, PRRG4, DLG2, SULT1C2, ZNF8, KLRC3, NFE2L1, CHCHD1, ROBO1, BMP8A, ERO1A, MICU1, EXOG, MARK4, PPP6C, MOSPD1, NETO1, GRIA1, CNBP, TNFRSF13C, SCNN1G, CA5B, KIR2DL5A, LOC100130705, SLC25A37,
PAK1, SHE, GABPB1, MRPS26, SERPINB8, ABHD15, VAMP1, TMEM105, MEF2C, ARMS2, DDR2, DDX21, C21orf91, RUSC1, KRT40, NAB2, ZBTB26, SIK2, MYCL, ZC3H8, REEP5, RHBDF2, CDPF1, THAP2, IP6K1,
EEF2KMT, DIO3, MPZ, SBSPON, LRRC26, PTPN18, FBP2, SLC2A3, WIPF3, SYNPO, BAIAP2L2, UBE3B, TTLL12, SIGLEC9, BCAP31, SHC1, IFITM10, CABLES2, TCF4, ZNF747, UGGT1, ZNF260, LCE1F, NAA11, SMUG1,
SMURF1, ZNF354A, PNKD, PATJ, FKTN, CIMIP6, ZKSCAN1, DMAC2L, CCDC92, PGF, YAF2, VAT1, OPA1, RNF111, TRIM35, DCN, HDAC9, FCGR1A, BCL2L12, IL1R1, TTPA, MCU, SPATA12, SORT1, ELAC2,
TMEM252, NKAIN4, MAP7, GSTM5, TATDN2, HTR3D, ARF1, PPP1R12B, MTRNR2L10, GABRG2, ATP6V0D1, BIK, ACHE, VPS41, SPTY2D1, CLIP3, TNN, CBL, SLC6A9, PGLYRP4, ERAP2, RBM14, HDAC4, OGA

Gene list: hsa-miR-3616-3p
Link: http://www.targetscan.org/cgi-bin/targetscan/vert_70/targetscan.cgi?mirg=hsa-miR-3616-3p
